poly(A)-dependent snoRNA 3'-end processing
Rattus norvegicus, Gene Ontology annotations

Any process involved in forming the mature 3' end of a snoRNA molecule linked to prior polyadenylation of the 3'-end of the precursor snoRNA.

Identifier: GO:0071051
Synonyms: polyadenylation-dependent snoRNA 3'-end processing
Parent terms: is a sno(s)RNA 3'-end processing
Aspect: biological process
Evidence codes: IBA biological aspect of ancestor; IEA electronic annotation; ISO sequence orthology

Genes annotated directly (2):
- Tent4b (terminal nucleotidyltransferase 4B): involved in, ISO
- Parn (poly(A)-specific ribonuclease): involved in, IEA; ISO

Genes annotated directly: involved in, IBA (5):
Exosc10 Exosc2 Exosc3 Exosc4 Exosc6
